# ZNF836 (zinc finger protein 836)

Organism: Homo sapiens
Source: ChEA3, Enrichr query co-occurrence library
Content: the 300 genes that most often appear with the factor in gene lists submitted for enrichment analysis

Co-occurring genes (298):
EGR1, ZNF616, NCOA3, ZNF253, CHD6, TCP11L2, PDPK1, ARHGAP42, ZNF528, ZNF845, ZNF610, ZFP14, ZNF615, POLR1B, ZNF480, ZNF432, ZNF493, ZNF766, GBP2, ZNF345, ZNF608, ZNF91, SMIM29, HHAT, HOOK2,
AURKB, ZNF420, ZNF841, ZNF347, ZNF850, NIBAN1, PXDN, ZNF117, PBXIP1, RYR2, ZNF331, ZNF33B, PLPPR3, ABCA1, CADPS2, RHOB, ZNF506, ZNF83, PIGU, ZNF570, ZC3H6, ZNF613, C3, ZNF141, ZNF85,
ZNF568, ZNF486, PTP4A3, YPEL2, ZNF551, ZNF93, CREBRF, LRIG1, DAPK1, NEBL, CCNG2, KLHL24, SEMA6A, ZNF772, ZNF808, TP53INP1, ZNF649, ZNF470, GPNMB, HERC5, ZNF417, SATB1, VLDLR, YPEL1, ZNF606,
ZNF426, ZNF573, DDR2, RORA, ZNF776, ZNF567, ZNF320, CTDSP2, ZFP28, TRANK1, DPYSL3, ZNF559, OLFML2A, PRKCSH, FNBP1L, DLEC1, TSC22D3, LTBP1, CTSF, GDF15, SGK3, FAM117B, HMOX1, SGK1, ZNF844,
HECA, PNRC1, POLR1G, ZNF260, MAML2, B3GNT2, MCC, LCOR, ZNF329, ZNF529, ZNF813, HOOK1, IFITM1, ERBB3, ZNF566, ZNF585B, ZNF736, ZNF429, ZNF525, TXNIP, ZNF829, PKN1, SORBS2, ID2, ZNF234,
ZNF607, ZNF256, ZNF285, PATJ, PIK3R1, KAT6B, ZNF626, ZNF793, ZNF43, AHNAK, SLC46A3, MLF2, CDH23, PPM1H, FBXO32, ABLIM1, COL5A1, VAV3, RET, FGFR1, IFI44L, ITPKB, LGALS12, LMO7, CELSR1,
ZNF780B, ZNF614, PDE7A, MACF1, ATP8A1, CNTNAP2, BHLHE40, FOXO4, TGIF1, SNED1, FRY, JMY, DLGAP5, ZNF737, ZNF350, REPS2, RNF144B, NBEA, IRS2, SMAD3, CITED2, PDE4D, ARRDC3, NDRG1, RHOU,
SLFN5, GRAMD1C, ZNF239, ZNF708, THBS1, GBP3, PROM1, CBLB, BTN3A3, IFIT1, ZNF585A, ZNF284, ZNF48, ZNF667, ZNF594, ZNF701, ZNF880, ZNF611, AHNAK2, UGCG, SLC2A3, ST3GAL5, ATRX, KANK1, TCF7L2,
ZNF792, AKR1C3, ZNF530, ZNF283, ZNF501, TIMP3, SSBP2, ZNF600, SLC39A10, PLXDC2, NINL, SYT17, ZFP3, NYNRIN, PCDH9, APOL6, LONP1, IFIT2, ZNF226, ZNF160, ZNF572, ZNF223, BTN3A1, ZNF415, PBX1,
CENPF, SLC40A1, BAZ2B, NFIB, GABRB3, CRISPLD2, DYNC2H1, OBSCN, THRB, BCL6, ZNF577, ZNF549, ZNF461, ZNF681, ARL4C, AFF3, TNFSF10, IFI44, MAN1C1, CHEK2, XYLT1, ATP7A, SOX4, RNF141, ZNF678,
ZNF10, ZNF578, ZNF875, ATOSA, ITM2C, SORL1, SLC44A2, DPYSL2, RNASE4, ABCB1, SORBS1, ZNF624, IFI16, NREP, ZNF254, KCNMB3, SAMD9L, SESN3, MATN2, ZBTB20, MX1, NEURL1, BTN3A2, SERPINB8, DSEL,
BMF, ITPR2, PCDHGA5, CDC25A, F2R, ITGA2, PRKG1, ZNF84, ZNF75A, PCMTD1, DHRS3, AUTS2, C1RL, ZFP30, PRSS23, CDKN1C, ZFHX3, CDCP1, FOXN3, SALL2, CALCOCO1, CLDN1, JAKMIP2
